Organism: Canis lupus familiaris
Source: Gene Ontology annotations
Aspect: biological process
Evidence codes: IEA electronic annotation; ISS sequence or structural similarity

Genes annotated directly (2):
- ALB (albumin): involved in, ISS
- IFI6 (interferon alpha inducible protein 6): involved in, IEA

GO term: negative regulation of mitochondrial depolarization
Any process that stops, prevents, or reduces the frequency, rate or extent of the change in the membrane potential of the mitochondria from negative to positive.
Identifier: GO:0051902
Synonyms: down regulation of mitochondrial depolarization; down-regulation of mitochondrial depolarization; downregulation of mitochondrial depolarization
Parent terms: is a regulation of mitochondrial depolarization; is a negative regulation of membrane depolarization
Regulates: negatively regulates mitochondrial depolarization
